# KLF2 (KLF transcription factor 2)

Organism: Homo sapiens
Source: ChEA3 tissue library, heart
Content: genes co-expressed with the factor in samples of this tissue

Co-expressed genes (300):
PTPN18 SUOX FGD5 UBQLN4 CORO1A UBA7 RNF10 FAU TIFA PRICKLE3 NFAM1 CD300A IL16 ZFYVE27 RP11-231P20.2 TLCD4 ADGRE3 LAMTOR5P1 HNRNPA3P4 RP11-1109M24.7 ST13P13 ULK1 NBPF2P IKZF1 RAB27A
RP3-369A17.6 C9orf40 DTX3L HPSE OOSP1 CDS2 ALOX15 CNOT8 MIDN GLRX5 ADGRE1 DDX39A GLI1 SAMD9L PROCR ZNF514 SLCO3A1 PTENP1 PFKFB4 RSL24D1 CCSAP SPATA18 ARHGDIB CLC SENP6
UBE2N RTN3 MACO1 SIGLEC10 TRA2A USP15 TOP3A GTF2A1 PIK3AP1 LYN FCGRT DCUN1D1 MAST2 MCMBP GLIPR2 KDM7A MGAM TSC1 TSC2 TFDP1 PNRC1 SPOPL RAB3GAP2 NHLH2 ARAP1
SP2 PPM1A TACC3 MLF2 ZNF217 FLII SEC62 TMEM87B SORL1 HERPUD1 CELF2 SLC25A37 NUMB ZNF136 CLEC3B B2M SOX18 ESAM PHF20L1 TAMALIN MAP3K1 PPIP5K2 KANK3 NCOA3 RASIP1
STK38L NHERF2 CHCHD10 SH2D3C TMC5 GSN ADD1 ARHGEF40 COX6A2 DLL4 ENTPD4 TMEM204 SIRPA EGFL7 AVPR2 AC255361.1 HEYL BSG CIMAP1B PTGDS LYL1 MAP1LC3A RAMP2 MRPL41 FXYD1
CLDN5 TNFSF12 RGCC RILP RASGRP2 LIMS2 HSPA12B TDRD10 ICAM2 RAMP3 KLF4 FTH1P10 MT-ND3 TNNI3 LTBP4 TCF15 ATP5F1D FAM110D NRN1 MSRB2 ZNF358 EXOC3L1 NDUFB7 HTRA3 COX4I1
PRADC1 HIGD1B S100A1 COX4I2 RHOB NDUFA8 NDUFB10 GJA4 ANKRD9 NDUFA13 PLA2G5 NENF TCAP MAF1 PPP1R12C CASKIN2 DLL1 MRPL12 MRPL24 CHADL PSMB10 CA4 MTATP6P1 GPIHBP1 ATP5MC1
SIGIRR COMTD1 CBFA2T3 ABTB1 GSDMD CPTP CRYAB A4GALT FES GYPC DOK7 S1PR4 LRRC10B ARHGAP27 CLTA EEF1A2 SCARF1 PTPRCAP ZNF524 TFEB MRPL23 UQCRQ HPCAL1 RNF208 CLCN3
CCDC107 CLTB SGCA PNPLA2 COX5B MCRIP2 MARCHF2 GIMAP1-GIMAP5 VEGFB TMEM273 MT-ND1 AQP1 NOP56 TPPP3 DCXR ECSIT CLEC14A HES4 HSPB1 BCL7B CTSH ACADS TMEM120A NDUFS5 MACROD1
ARHGEF15 VAMP2 RNASE1 MMRN2 CIAO2B ATG4D SCN4B TMEM109 AURKAIP1 HSPB6 FBXW4 PTP4A3 COX14 CCND3 TNS2 GADD45G CD300LG TLE5 FBRSL1 DUSP26 LRRC20 MZT2B ATP5PF INAFM1 CD74
GALNT18 USF2 TAFAZZIN DBNDD2 POLR2J HDAC11 NDUFA11 COX5A CDK2AP2 NDUFC1 AL513523.1 AL513523.2 ST6GALNAC1 INPP5K NUDT8 SHISA8 SLC25A11 NDUFS8 SMTN GNGT2 CIDEB PWWP2B UBE2B C1QTNF5 ESRRA
MT-ND4 PLPP7 NDUFA7 MT-ATP6 C6orf136 SSNA1 HLA-E VSIG2 NDUFA3 SLC25A28 CST3 PERM1 NDUFB2 COX6B1 HAX1 CKM SRPK3 NDUFB8 HLA-DRA NDUFB9 MAFK TLE2 SOX10 CX3CL1 DUSP8
